# abnormal dorsal root ganglion topology

Organism: Mus musculus
Source: Mouse Genome Informatics, Mammalian Phenotype annotations of single-gene genotypes

abnormal position of the dorsal root ganglion in relation to other structures

Genes whose perturbation gives this phenotype (1):
- Psph (phosphoserine phosphatase): Psph<tm1a(EUCOMM)Hmgu>/Psph<tm1a(EUCOMM)Hmgu>

Identifier: MP:0013950
Synonyms: abnormal topology of dorsal root ganglion
Parent terms: is a abnormal dorsal root ganglion morphology
